# neural tube (part 3 of 3)

Organism: Danio rerio
Source: Alliance of Genome Resources curated wild-type expression
Aspect: zebrafish anatomy
Further genes annotated only to more specific terms: 600

Portion of tissue that is the cavity-containing primordium of the central nervous system, developing from the neural rod in the late segmentation period.

Genes expressed here, continued:
- prkcaa: (Segmentation:14-19 somites, RNA in situ); (Pharyngula:Prim-5, RNA in situ); 2 more
- prkg1a: (Segmentation:14-19 somites, RNA in situ)
- prox1a: (Segmentation:26+ somites, RNA in situ); (Pharyngula:Prim-5, RNA in situ); 1 more
- prrc1: (Segmentation:26+ somites, immunohistochemistry) PMID:20018846
- prtga: (Segmentation:20-25 somites, RNA in situ) PMID:16881056; (Pharyngula:Prim-5, RNA in situ) PMID:16881056
- prtgb: (Segmentation:20-25 somites, RNA in situ) PMID:16881056
- psmd2: (Pharyngula:Prim-5, RNA in situ) PMID:30624971
- ptbp1b: (Pharyngula:Prim-5, RNA in situ); (Segmentation:26+ somites, RNA in situ); 1 more
- ptch1: (Pharyngula:Prim-5, RNA in situ) PMID:19540935; (Pharyngula:Prim-5, RNA in situ) PMID:19517571; 2 more
- ptch2: (Segmentation:14-19 somites, RNA in situ) PMID:26937007; (Segmentation:14-19 somites, RNA in situ) PMID:10642786; 14 more
- ptgdsb.2: (Segmentation:14-19 somites, RNA in situ)
- ptk7a: (Segmentation:10-13 somites, RNA in situ) PMID:23533179
- ptpn12: (Segmentation:26+ somites, RNA in situ); (Segmentation:20-25 somites, RNA in situ); 1 more
- ptpn2b: (Pharyngula:Prim-5, RNA in situ); (Segmentation:26+ somites, RNA in situ); 1 more
- ptprk: (Segmentation:20-25 somites, RNA in situ); (Pharyngula:Prim-5, RNA in situ); 1 more
- ptprn2l: (Segmentation:20-25 somites, RNA in situ); (Segmentation:14-19 somites, RNA in situ); 2 more
- ptprz1b: (Segmentation:26+ somites, RNA in situ); (Segmentation:20-25 somites, RNA in situ); 1 more
- rab11ba: (Segmentation:14-19 somites, RNA in situ) PMID:31884948
- rab11fip4a: (Segmentation:14-19 somites, RNA in situ) PMID:16457799; (Segmentation:26+ somites, RNA in situ) PMID:16457799
- rab14: (Segmentation:14-19 somites, RNA in situ)
- rabl6a: (Segmentation:14-19 somites, RNA in situ)
- ran: (Pharyngula:Prim-5, RNA in situ) PMID:30624971
- raraa: (Segmentation:14-19 somites, RNA in situ) PMID:18929555; (Segmentation:14-19 somites, RNA in situ)
- rarab: (Pharyngula:Prim-5, RNA in situ) PMID:18929555; (Segmentation:14-19 somites, RNA in situ) PMID:18929555; 1 more
- rarga (retinoic acid receptor gamma a): (Segmentation:14-19 somites, RNA in situ)
- rasgef1ba: (Segmentation:20-25 somites, RNA in situ); (Pharyngula:Prim-5, RNA in situ); 3 more
- rassf7b: (Pharyngula:Prim-5, RNA in situ); (Segmentation:26+ somites, RNA in situ); 2 more
- rassf8b: (Segmentation:14-19 somites, RNA in situ)
- rbms3 (RNA binding motif, single stranded interacting protein): (Pharyngula:Prim-5, RNA in situ) PMID:23091072
- rbp5 (retinol binding protein 1a, cellular): (Segmentation:20-25 somites, RNA in situ); (Pharyngula:Prim-5, RNA in situ); 2 more
- rcc1: (Segmentation:20-25 somites, RNA in situ); (Segmentation:26+ somites, RNA in situ); 1 more
- rdh8a: (Segmentation:20-25 somites, RNA in situ); (Segmentation:26+ somites, RNA in situ); 2 more
- reep5: (Segmentation:20-25 somites, RNA in situ); (Segmentation:26+ somites, RNA in situ); 1 more
- rem1: (Segmentation:20-25 somites, RNA in situ); (Pharyngula:Prim-5, RNA in situ); 1 more
- rfx2: (Segmentation:10-13 somites, RNA in situ) PMID:22233545; (Segmentation:14-19 somites, RNA in situ) PMID:19011630; 5 more
- rgcc: (Pharyngula:Prim-5, RNA in situ); (Segmentation:26+ somites, RNA in situ); 1 more
- rgmd: (Pharyngula:Prim-5, RNA in situ); (Segmentation:26+ somites, RNA in situ); 1 more
- rhocb: (Pharyngula:Prim-5, RNA in situ) PMID:26136364
- rhoua: (Segmentation:14-19 somites, RNA in situ)
- rhpn2: (Segmentation:26+ somites, RNA in situ); (Pharyngula:Prim-5, RNA in situ); 1 more
- ribc2: (Pharyngula:Prim-5, RNA in situ); (Segmentation:20-25 somites, RNA in situ); 2 more
- rnd3a: (Segmentation:26+ somites, RNA in situ); (Segmentation:20-25 somites, RNA in situ); 2 more
- rnf11b: (Segmentation:26+ somites, RNA in situ) PMID:22609198
- rnu2: (Pharyngula:Prim-5, RNA in situ) PMID:18022366
- rnu6ataca: (Pharyngula:Prim-5, RNA in situ) PMID:18022366
- robo3 (roundabout, axon guidance receptor, homolog 3 (Drosophila)): (Segmentation:26+ somites, RNA in situ) PMID:16129585; (Pharyngula:Prim-5, RNA in situ) PMID:16129585; 4 more
- robo4: (Pharyngula:Prim-5, RNA in situ) PMID:15849270; (Pharyngula:Prim-5, RNA in situ) PMID:17708418; 3 more
- rpa3: (Segmentation:20-25 somites, RNA in situ); (Segmentation:26+ somites, RNA in situ); 1 more
- rpgra: (Pharyngula:Prim-5, RNA in situ) PMID:19955120
- rpgrb: (Pharyngula:Prim-5, RNA in situ) PMID:19955120
- rrm1: (Segmentation:26+ somites, RNA in situ); (Segmentation:14-19 somites, RNA in situ); 2 more
- rsph1: (Segmentation:26+ somites, RNA in situ); (Pharyngula:Prim-5, RNA in situ); 2 more
- rspo1: (Segmentation:26+ somites, RNA in situ) PMID:28087636; (Pharyngula:Prim-5, RNA in situ) PMID:28087636
- rspo3: (Segmentation:14-19 somites, RNA in situ)
- rtca: (Segmentation:26+ somites, RNA in situ); (Segmentation:14-19 somites, RNA in situ); 2 more
- rtn1a: (Segmentation:20-25 somites, RNA in situ); (Segmentation:14-19 somites, RNA in situ)
- ruvbl1 (RuvB-like AAA ATPase 1): (Pharyngula:Prim-5, RNA in situ) PMID:29113992
- ruvbl2: (Pharyngula:Prim-5, RNA in situ) PMID:23858445
- rxrga: (Pharyngula:Prim-5, RNA in situ); (Segmentation:20-25 somites, RNA in situ); 2 more
- rxrgb: (Segmentation:14-19 somites, RNA in situ)
- s1pr1: (Pharyngula:Prim-5, RNA in situ) PMID:23229546; (Pharyngula:Prim-5, RNA in situ) PMID:22951644
- sall1a: (Segmentation:20-25 somites, RNA in situ); (Segmentation:26+ somites, RNA in situ); 2 more
- sall2: (Segmentation:26+ somites, RNA in situ); (Pharyngula:Prim-5, RNA in situ); 1 more
- sall3a: (Segmentation:10-13 somites, RNA in situ) PMID:12590351
- sall4: (Segmentation:26+ somites, RNA in situ); (Segmentation:14-19 somites, RNA in situ); 2 more
- saxo6: (Pharyngula:Prim-15, RNA in situ) PMID:27658201; (Segmentation:14-19 somites, RNA in situ) PMID:27658201; 1 more
- sb:cb101: (Segmentation:14-19 somites, RNA in situ)
- sb:cb1042: (Segmentation:20-25 somites, RNA in situ); (Segmentation:26+ somites, RNA in situ); 2 more
- sb:cb11: (Segmentation:14-19 somites, RNA in situ); (Segmentation:26+ somites, RNA in situ); 2 more
- sb:cb113: (Segmentation:20-25 somites, RNA in situ); (Pharyngula:Prim-5, RNA in situ); 1 more
- sb:cb166: (Segmentation:26+ somites, RNA in situ); (Pharyngula:Prim-5, RNA in situ); 1 more
- sb:cb176: (Segmentation:14-19 somites, RNA in situ); (Segmentation:26+ somites, RNA in situ); 2 more
- sb:cb188: (Pharyngula:Prim-5, RNA in situ); (Segmentation:20-25 somites, RNA in situ); 1 more
- sb:cb222: (Segmentation:20-25 somites, RNA in situ); (Segmentation:14-19 somites, RNA in situ); 2 more
- sb:cb234 (sb:cb234): (Segmentation:20-25 somites, RNA in situ); (Segmentation:26+ somites, RNA in situ); 2 more
- sb:cb247: (Pharyngula:Prim-5, RNA in situ); (Segmentation:14-19 somites, RNA in situ); 2 more
- sb:cb25: (Segmentation:20-25 somites, RNA in situ); (Segmentation:26+ somites, RNA in situ); 1 more
- sb:cb319: (Pharyngula:Prim-5, RNA in situ); (Segmentation:20-25 somites, RNA in situ); 1 more
- sb:cb322: (Pharyngula:Prim-5, RNA in situ); (Segmentation:26+ somites, RNA in situ); 1 more
- sb:cb338: (Segmentation:20-25 somites, RNA in situ); (Segmentation:26+ somites, RNA in situ); 1 more
- sb:cb449: (Segmentation:14-19 somites, RNA in situ)
- sb:cb502 (sb:cb502): (Segmentation:14-19 somites, RNA in situ)
- sb:cb571: (Segmentation:20-25 somites, RNA in situ); (Pharyngula:Prim-5, RNA in situ); 2 more
- sb:cb597: (Pharyngula:Prim-5, RNA in situ); (Segmentation:14-19 somites, RNA in situ); 2 more
- sb:cb663: (Segmentation:14-19 somites, RNA in situ)
- sb:cb677: (Segmentation:14-19 somites, RNA in situ); (Segmentation:20-25 somites, RNA in situ); 2 more
- sb:cb743: (Segmentation:20-25 somites, RNA in situ); (Segmentation:26+ somites, RNA in situ); 1 more
- sb:cb81: (Segmentation:20-25 somites, RNA in situ); (Segmentation:14-19 somites, RNA in situ); 2 more
- sb:cb846: (Segmentation:20-25 somites, RNA in situ); (Pharyngula:Prim-5, RNA in situ); 2 more
- sb:cb951: (Segmentation:20-25 somites, RNA in situ); (Segmentation:26+ somites, RNA in situ); 1 more
- sb:cb979 (sb:cb979): (Segmentation:14-19 somites, RNA in situ)
- sb:eu538: (Pharyngula:Prim-5, RNA in situ); (Segmentation:26+ somites, RNA in situ); 1 more
- sb:eu606: (Segmentation:26+ somites, RNA in situ); (Pharyngula:Prim-5, RNA in situ); 1 more
- sbno1: (Segmentation:14-19 somites, RNA in situ) PMID:20503374; (Pharyngula:Prim-5, RNA in situ) PMID:20503374
- sbno2a: (Segmentation:14-19 somites, RNA in situ) PMID:20503374; (Pharyngula:Prim-5, RNA in situ) PMID:20503374
- sccpdhb: (Segmentation:26+ somites, RNA in situ); (Segmentation:20-25 somites, RNA in situ); 2 more
- scg3: (Segmentation:26+ somites, RNA in situ); (Segmentation:14-19 somites, RNA in situ); 2 more
- scn1laa: (Segmentation:14-19 somites, RNA in situ); (Segmentation:20-25 somites, RNA in situ); 2 more
- scpep1: (Segmentation:14-19 somites, RNA in situ)
- scrib: (Pharyngula:Prim-5, RNA in situ) PMID:15829519; (Segmentation:14-19 somites, RNA in situ) PMID:15829519; 1 more
- scrt1a: (Pharyngula:Prim-5, RNA in situ); (Segmentation:20-25 somites, RNA in situ); 1 more
- scube1: (Pharyngula:Prim-5, RNA in situ) PMID:22609552
- scube2: (Segmentation:14-19 somites, RNA in situ) PMID:15753045; (Pharyngula:Prim-5, RNA in situ) PMID:15753045; 2 more
- scube3: (Pharyngula:Prim-5, RNA in situ) PMID:22609552
- sdc2: (Pharyngula:Prim-5, RNA in situ) PMID:14592839
- selenoh: (Pharyngula:Prim-5, RNA in situ); (Segmentation:26+ somites, RNA in situ); 1 more
- selenom (selenoprotein M): (Pharyngula:Prim-5, RNA in situ); (Segmentation:26+ somites, RNA in situ); 1 more
- serinc5: (Segmentation:20-25 somites, RNA in situ); (Pharyngula:Prim-5, RNA in situ); 2 more
- sf3b1: (Pharyngula:Prim-5, RNA in situ) PMID:22562198; (Segmentation:20-25 somites, RNA in situ) PMID:22562198
- sfrp1a: (Segmentation:20-25 somites, RNA in situ) PMID:16504595
- sfrp2: (Segmentation:26+ somites, RNA in situ) PMID:16504595; (Segmentation:26+ somites, RNA in situ); 4 more
- sh2d3cb (SH2 domain containing 3Cb): (Pharyngula:Prim-5, RNA in situ); (Segmentation:26+ somites, RNA in situ); 1 more
- sh3gl1b: (Segmentation:20-25 somites, RNA in situ); (Segmentation:26+ somites, RNA in situ); 1 more
- sh3gl2a: (Pharyngula:Prim-5, RNA in situ); (Segmentation:26+ somites, RNA in situ); 2 more
- shha: (Segmentation:14-19 somites, RNA in situ) PMID:34746155; (Segmentation:14-19 somites, RNA in situ) PMID:10415343; 1 more
- shmt1: (Segmentation:14-19 somites, RNA in situ)
- si:ch211-170d8.2: (Segmentation:14-19 somites, RNA in situ); (Pharyngula:Prim-5, RNA in situ); 2 more
- si:ch211-222l21.1 (si:ch211-222l21.1): (Segmentation:20-25 somites, RNA in situ)
- si:ch73-364h19.1: (Pharyngula:Prim-5, RNA in situ); (Segmentation:20-25 somites, RNA in situ); 2 more
- si:dkey-222f8.3: (Segmentation:20-25 somites, RNA in situ); (Segmentation:26+ somites, RNA in situ); 1 more
- si:dkey-239d21.1: (Segmentation:20-25 somites, RNA in situ); (Pharyngula:Prim-5, RNA in situ); 2 more
- si:dkey-56m19.5: (Segmentation:14-19 somites, RNA in situ); (Segmentation:26+ somites, RNA in situ); 2 more
- si:dkeyp-72g9.4: (Pharyngula:Prim-5, RNA in situ); (Segmentation:20-25 somites, RNA in situ); 1 more
- sipa1l1: (Segmentation:26+ somites, RNA in situ); (Segmentation:20-25 somites, RNA in situ); 1 more
- six3b: (Segmentation:14-19 somites, RNA in situ) PMID:9655819
- skida1: (Pharyngula:Prim-5, RNA in situ); (Segmentation:14-19 somites, RNA in situ); 2 more
- slc12a7b: (Segmentation:14-19 somites, RNA in situ)
- slc16a1b: (Pharyngula:Prim-5, RNA in situ); (Segmentation:20-25 somites, RNA in situ); 2 more
- slc16a3b: (Segmentation:14-19 somites, RNA in situ)
- slc1a3a: (Segmentation:20-25 somites, RNA in situ); (Pharyngula:Prim-5, RNA in situ); 2 more
- slc25a12: (Pharyngula:Prim-5, RNA in situ); (Segmentation:20-25 somites, RNA in situ); 1 more
- slc25a24: (Segmentation:20-25 somites, RNA in situ); (Pharyngula:Prim-5, RNA in situ); 1 more
- slc25a51a: (Segmentation:14-19 somites, RNA in situ)
- slc2a8 (solute carrier family 2 member 8): (Pharyngula:Prim-5, RNA in situ); (Segmentation:20-25 somites, RNA in situ); 2 more
- slc3a2b: (Segmentation:20-25 somites, RNA in situ); (Pharyngula:Prim-5, RNA in situ); 1 more
- slc8a1b: (Pharyngula:Prim-5, RNA in situ) PMID:16314583
- smad1: (Segmentation:20-25 somites, RNA in situ); (Segmentation:26+ somites, RNA in situ); 1 more
- smarcad1a: (Segmentation:10-13 somites, RNA in situ) PMID:34296799; (Segmentation:20-25 somites, RNA in situ) PMID:34296799; 1 more
- smarcad1b: (Segmentation:20-25 somites, RNA in situ) PMID:34296799; (Segmentation:10-13 somites, RNA in situ) PMID:34296799; 1 more
- smo: (Pharyngula:Prim-5, RNA in situ) PMID:11493557
- snai1b: (Segmentation:14-19 somites, RNA in situ) PMID:20014404; (Segmentation:14-19 somites, RNA in situ) PMID:15932753
- snai2: (Segmentation:20-25 somites, RNA in situ); (Pharyngula:Prim-5, RNA in situ); 1 more
- snrkb: (Segmentation:10-13 somites, RNA in situ) PMID:18723694; (Segmentation:20-25 somites, RNA in situ) PMID:18723694; 6 more
- sox10: (Pharyngula:Prim-5, RNA in situ) PMID:17094960
- sox11a: (Segmentation:20-25 somites, RNA in situ); (Pharyngula:Prim-5, RNA in situ); 2 more
- sox11b: (Pharyngula:Prim-5, RNA in situ) PMID:23456338
- sox13: (Segmentation:20-25 somites, RNA in situ); (Segmentation:26+ somites, RNA in situ); 1 more
- sox17: (Pharyngula:Prim-5, RNA in situ) PMID:21726513
- sox19a: (Segmentation:14-19 somites, RNA in situ); (Pharyngula:Prim-5, RNA in situ) PMID:31842983; 3 more
- sox19b: (Segmentation:26+ somites, RNA in situ); (Segmentation:10-13 somites, RNA in situ) PMID:21467072; 4 more
- sox2: (Pharyngula:Prim-5, RNA in situ); (Segmentation:26+ somites, RNA in situ); 3 more
- sox21a: (Segmentation:26+ somites, RNA in situ); (Pharyngula:Prim-5, RNA in situ); 1 more
- sox3 (SRY-box transcription factor 3): (Pharyngula:Prim-5, RNA in situ); (Pharyngula:Prim-5, RNA in situ) PMID:17647295; 5 more
- sox4a: (Pharyngula:Prim-5, RNA in situ); (Segmentation:20-25 somites, RNA in situ); 2 more
- sox9b: (Pharyngula:Prim-5, RNA in situ) PMID:34365742; (Pharyngula:Prim-5, RNA in situ); 2 more
- sp5l: (Segmentation:20-25 somites, RNA in situ); (Segmentation:14-19 somites, RNA in situ); 2 more
- sp8a: (Segmentation:14-19 somites, RNA in situ); (Segmentation:20-25 somites, RNA in situ); 2 more
- sp8b: (Segmentation:20-25 somites, RNA in situ); (Pharyngula:Prim-5, RNA in situ); 1 more
- sp9: (Segmentation:20-25 somites, RNA in situ) PMID:17258191
- spag1a (sperm associated antigen 1a): (Segmentation:20-25 somites, RNA in situ); (Segmentation:26+ somites, RNA in situ); 2 more
- spata6: (Segmentation:14-19 somites, RNA in situ)
- spock3: (Segmentation:14-19 somites, RNA in situ)
- spout1: (Segmentation:20-25 somites, RNA in situ); (Segmentation:26+ somites, RNA in situ); 2 more
- srrm4: (Segmentation:26+ somites, RNA in situ); (Segmentation:14-19 somites, RNA in situ); 2 more
- ssb: (Segmentation:26+ somites, RNA in situ); (Pharyngula:Prim-5, RNA in situ); 1 more
- st8sia1: (Segmentation:5-9 somites, RNA in situ) PMID:18642128; (Segmentation:10-13 somites, RNA in situ) PMID:18642128; 3 more
- st8sia2: (Pharyngula:Prim-5, RNA in situ); (Segmentation:14-19 somites, RNA in situ); 2 more
- stap2a: (Segmentation:26+ somites, RNA in situ); (Segmentation:20-25 somites, RNA in situ); 1 more
- stau1: (Segmentation:14-19 somites, RNA in situ) PMID:15567725; (Segmentation:20-25 somites, RNA in situ) PMID:15567725
- stc2a: (Segmentation:14-19 somites, RNA in situ)
- stk36: (Pharyngula:Prim-25, RNA in situ) PMID:25645819; (Segmentation:26+ somites, RNA in situ) PMID:25645819; 8 more
- stm: (Segmentation:20-25 somites, RNA in situ); (Pharyngula:Prim-5, RNA in situ); 2 more
- stmn1a: (Segmentation:14-19 somites, RNA in situ)
- stmn1b: (Segmentation:20-25 somites, RNA in situ); (Pharyngula:Prim-5, RNA in situ); 1 more
- stmn4: (Pharyngula:Prim-5, RNA in situ); (Segmentation:26+ somites, RNA in situ); 1 more
- stox1: (Pharyngula:Prim-5, RNA in situ); (Segmentation:20-25 somites, RNA in situ); 2 more
- stra6: (Pharyngula:Prim-5, RNA in situ); (Segmentation:20-25 somites, RNA in situ); 1 more
- strbp: (Segmentation:26+ somites, RNA in situ); (Pharyngula:Prim-5, RNA in situ); 2 more
- sulf2a: (Pharyngula:Prim-5, RNA in situ); (Segmentation:26+ somites, RNA in situ); 1 more
- supt16h (SPT16 homolog, facilitates chromatin remodeling subunit): (Pharyngula:Prim-5, RNA in situ) PMID:33230303
- syt11a: (Pharyngula:Prim-5, RNA in situ); (Segmentation:26+ somites, RNA in situ); 2 more
- syt4: (Segmentation:20-25 somites, RNA in situ); (Pharyngula:Prim-5, RNA in situ); 2 more
- syt9a: (Segmentation:14-19 somites, RNA in situ); (Segmentation:20-25 somites, RNA in situ); 2 more
- syvn1: (Segmentation:14-19 somites, RNA in situ)
- tacc2: (Segmentation:14-19 somites, RNA in situ); (Segmentation:26+ somites, RNA in situ); 2 more
- tagln3b: (Segmentation:20-25 somites, RNA in situ); (Pharyngula:Prim-5, RNA in situ); 1 more
- tal1: (Pharyngula:Prim-25, RNA in situ) PMID:35276066; (Segmentation:14-19 somites, RNA in situ); 2 more
- tbc1d8b: (Pharyngula:Prim-5, RNA in situ) PMID:30661770
- tbx16: (Segmentation:26+ somites, RNA in situ); (Pharyngula:Prim-5, RNA in situ); 1 more
- tbx2b: (Segmentation:26+ somites, RNA in situ); (Pharyngula:Prim-5, RNA in situ); 1 more
- tcf12: (Segmentation:20-25 somites, RNA in situ); (Pharyngula:Prim-5, RNA in situ); 1 more
- tdh: (Segmentation:20-25 somites, RNA in situ); (Pharyngula:Prim-5, RNA in situ); 1 more
- tenm3 (teneurin transmembrane protein 3): (Segmentation:20-25 somites, RNA in situ); (Segmentation:26+ somites, RNA in situ); 2 more
- tenm4: (Pharyngula:Prim-5, RNA in situ) PMID:30914911
- tfap2a: (Segmentation:20-25 somites, RNA in situ); (Segmentation:26+ somites, RNA in situ); 1 more
- tgif1: (Segmentation:20-25 somites, RNA in situ) PMID:17998248
- thbs1b: (Segmentation:26+ somites, RNA in situ); (Segmentation:20-25 somites, RNA in situ); 1 more
- thsd7aa: (Segmentation:26+ somites, RNA in situ) PMID:21520329; (Pharyngula:Prim-5, RNA in situ) PMID:27484901
- tiparp: (Pharyngula:Prim-5, RNA in situ); (Segmentation:26+ somites, RNA in situ); 2 more
- tjp1a: (Segmentation:14-19 somites, immunohistochemistry) PMID:19759292; (Segmentation:20-25 somites, immunohistochemistry) PMID:19759292; 1 more
- tjp1b: (Pharyngula:Prim-5, RNA in situ) PMID:17632043
- tjp2a: (Pharyngula:Prim-5, RNA in situ) PMID:17632043
- tjp2b: (Pharyngula:Prim-5, RNA in situ) PMID:17632043
- tjp3: (Pharyngula:Prim-5, RNA in situ) PMID:17632043
- tlr4bb: (Pharyngula:Prim-5, RNA in situ); (Segmentation:20-25 somites, RNA in situ); 1 more
- tm4sf5: (Pharyngula:Prim-5, RNA in situ) PMID:24897542
- tmem59l: (Segmentation:26+ somites, RNA in situ); (Pharyngula:Prim-5, RNA in situ); 1 more
- tmem67: (Segmentation:14-19 somites, RNA in situ) PMID:33574160
- tnika: (Pharyngula:Prim-5, RNA in situ); (Segmentation:20-25 somites, RNA in situ); 1 more
- top2a: (Pharyngula:Prim-5, RNA in situ) PMID:19380487
- tp53inp1: (Segmentation:20-25 somites, RNA in situ); (Segmentation:14-19 somites, RNA in situ); 2 more
- tpbg1b: (Segmentation:14-19 somites, RNA in situ); (Pharyngula:Prim-5, RNA in situ); 2 more
- tph1a: (Segmentation:26+ somites, RNA in situ); (Pharyngula:Prim-5, RNA in situ); 1 more
- tpm4a: (Segmentation:10-13 somites, RNA in situ) PMID:18583338
- tppp3: (Pharyngula:Prim-5, RNA in situ); (Segmentation:26+ somites, RNA in situ); 1 more
- traf4a: (Segmentation:26+ somites, RNA in situ) PMID:15749085
- trim71: (Segmentation:14-19 somites, RNA in situ); (Pharyngula:Prim-5, RNA in situ); 2 more
- trip11: (Pharyngula:Prim-5, RNA in situ); (Segmentation:26+ somites, RNA in situ); 1 more
- tsc22d1: (Segmentation:14-19 somites, RNA in situ)
- tshz1: (Segmentation:20-25 somites, RNA in situ) PMID:17035100; (Segmentation:14-19 somites, RNA in situ) PMID:17035100
- tshz2: (Pharyngula:Prim-5, RNA in situ) PMID:20108322
- ttc21b: (Segmentation:14-19 somites, RNA in situ)
- ttpa: (Segmentation:14-19 somites, RNA in situ) PMID:23077608
- ttyh2l: (Segmentation:14-19 somites, RNA in situ)
- tuba1b: (Segmentation:20-25 somites, RNA in situ); (Pharyngula:Prim-5, RNA in situ); 1 more
- tubb4ba: (Segmentation:14-19 somites, RNA in situ)
- tube1: (Segmentation:20-25 somites, RNA in situ); (Pharyngula:Prim-5, RNA in situ); 1 more
- twist1b: (Pharyngula:Prim-5, RNA in situ) PMID:19565261
- txnrd3: (Segmentation:20-25 somites, RNA in situ); (Segmentation:26+ somites, RNA in situ); 2 more
- uchl1: (Segmentation:26+ somites, RNA in situ); (Pharyngula:Prim-5, RNA in situ); 2 more
- vamp1a: (Segmentation:20-25 somites, RNA in situ); (Pharyngula:Prim-5, RNA in situ); 1 more
- vat1: (Segmentation:14-19 somites, RNA in situ)
- ved (ventrally expressed dharma/bozozok antagonist): (Segmentation:14-19 somites, RNA in situ)
- vim: (Segmentation:26+ somites, RNA in situ); (Segmentation:14-19 somites, RNA in situ); 2 more
- vps28: (Pharyngula:Prim-5, RNA in situ) PMID:30624971
- vsx1: (Segmentation:20-25 somites, RNA in situ); (Segmentation:14-19 somites, RNA in situ); 2 more
- vsx2: (Segmentation:20-25 somites, RNA in situ); (Pharyngula:Prim-5, RNA in situ); 1 more
- wls (Wnt ligand secretion mediator): (Segmentation:26+ somites, RNA in situ); (Segmentation:20-25 somites, RNA in situ); 2 more
- wnk1a: (Pharyngula:Prim-5, RNA in situ) PMID:25171174
- wnk1b: (Pharyngula:Prim-5, RNA in situ) PMID:25171174
- wnt1: (Segmentation:20-25 somites, RNA in situ); (Pharyngula:Prim-5, RNA in situ) PMID:17996054; 3 more
- wnt10b: (Segmentation:26+ somites, RNA in situ); (Pharyngula:Prim-5, RNA in situ); 1 more
- wnt11: (Segmentation:14-19 somites, RNA in situ) PMID:16120642; (Pharyngula:Prim-5, RNA in situ) PMID:15630025
- wnt16: (Segmentation:20-25 somites, RNA in situ); (Segmentation:26+ somites, RNA in situ); 1 more
- wnt2: (Segmentation:26+ somites, RNA in situ); (Pharyngula:Prim-5, RNA in situ); 1 more
- wnt3a: (Pharyngula:Prim-5, RNA in situ) PMID:10357894; (Segmentation:14-19 somites, RNA in situ) PMID:15708563
- wnt4: (Segmentation:14-19 somites, RNA in situ) PMID:8541205; (Segmentation:20-25 somites, RNA in situ); 3 more
- wnt5b: (Segmentation:20-25 somites, RNA in situ); (Segmentation:26+ somites, RNA in situ); 1 more
- wu:fb17b11: (Segmentation:20-25 somites, RNA in situ)
- wu:fb19a03: (Segmentation:20-25 somites, RNA in situ)
- wu:fb81g07: (Segmentation:20-25 somites, RNA in situ)
- wu:fc24e06: (Segmentation:20-25 somites, RNA in situ)
- ywhag1: (Segmentation:20-25 somites, RNA in situ); (Pharyngula:Prim-5, RNA in situ); 3 more
- ywhah: (Segmentation:14-19 somites, RNA in situ) PMID:17127101
- zbtb10: (Segmentation:20-25 somites, RNA in situ); (Pharyngula:Prim-5, RNA in situ); 2 more
- zfp36l1a: (Segmentation:14-19 somites, RNA in situ); (Pharyngula:Prim-5, RNA in situ); 2 more
- zgc:113531: (Segmentation:20-25 somites, RNA in situ); (Segmentation:26+ somites, RNA in situ); 2 more
- zgc:77225: (Segmentation:14-19 somites, RNA in situ)
- zgc:77784: (Segmentation:14-19 somites, RNA in situ)
- zic1: (Segmentation:14-19 somites, RNA in situ) PMID:15774722; (Pharyngula:Prim-5, RNA in situ) PMID:15753045; 4 more
- zic2a: (Pharyngula:Prim-5, RNA in situ); (Segmentation:14-19 somites, RNA in situ) PMID:17215296; 4 more
- zic3: (Pharyngula:Prim-5, RNA in situ); (Segmentation:14-19 somites, RNA in situ); 2 more
- zic4: (Segmentation:26+ somites, RNA in situ); (Segmentation:20-25 somites, RNA in situ); 3 more
- zic5 (Zic family zinc finger 5): (Segmentation:26+ somites, RNA in situ); (Segmentation:14-19 somites, RNA in situ); 3 more
- zmynd10: (Segmentation:14-19 somites, RNA in situ)
- znf281b (zinc finger protein 281b): (Segmentation:14-19 somites, RNA in situ)
- znf32: (Pharyngula:Prim-5, RNA in situ) PMID:27626680
- znf488: (Pharyngula:Prim-5, RNA in situ); (Segmentation:14-19 somites, RNA in situ); 2 more
- znf503: (Segmentation:20-25 somites, RNA in situ); (Pharyngula:Prim-5, RNA in situ); 2 more
- znf536: (Pharyngula:Prim-5, RNA in situ); (Segmentation:26+ somites, RNA in situ); 1 more
- znf703: (Segmentation:26+ somites, RNA in situ); (Segmentation:14-19 somites, RNA in situ); 2 more
- znfl1: (Segmentation:20-25 somites, RNA in situ); (Segmentation:26+ somites, RNA in situ); 1 more
- znrf1 (zinc and ring finger 1): (Segmentation:20-25 somites, RNA in situ); (Pharyngula:Prim-5, RNA in situ); 1 more

Identifier: ZFA:0001135
Parent terms: is a anatomical entity; is a portion of tissue
Child terms with annotated genes: floor plate neural tube (24); lateral wall neural tube (2); roof plate neural tube region (5); posterior neural tube (195); anterior neural tube (718); midbrain hindbrain boundary neural tube (7)
